protein phosphatase 1 binding (GO:0008157)
Drosophila melanogaster, FlyEnrichr library GO Molecular Function 2018

Set type: genes annotated to a Gene Ontology molecular function

Genes (26):
CG13994, CG31244, CG31457, CG42748, CG7029, CG9933, corolla, ec, Gbs-70E, Gbs-76A, I-2, I-3, mars, MYPT-75D, neb, NiPp1, Nop17l, pico, PNUTS, Ppi1, PPP1R15, Sara, Spindly, trx, ZAP3,
Zasp66
